# q fever

Organism: Homo sapiens
Source: Harmonizome dataset DISEASES Text-mining Gene-Disease Association Evidence Scores
Set type: disease
Association: gene-disease associations from automated text-mining of biomedical literature
Measurement: association by text-mining

A primary bacterial infectious disease that is a zoonotic infectious disease affecting multiple organs, has_material_basis_in Coxiella burnetii, which is transmitted_by inhalation of air contaminated by barnyard dust containing dried placental material, birth fluids, or excreta of infected herd animals, transmitted_by ingestion of contaminated milk, transmitted_by tick bites and transmitted_by contact with infected person. The infection has_symptom fever, has_symptom headache, has_symptom cough, has_symptom pleuritic chest pain, has_symptom myalgia and has_symptom arthralgia. (Human Disease Ontology, DOID_11100)

Genes (94):
RTP4, CD79A, LNX2, RAB24, LNX1, BMAL1, NLRC5, RGS8, ST20, ALLC, STX17, VPS29, TSFM, PDCD2, IL10, MRC1, MAFF, RPL7, VNN1, TLR2, TNF, TLR4, TK1, CCL23, AHRR,
UGP2, PLEKHN1, IGLV5-48, AFF2, TSN, ARG1, BRD2, CD28, CHAD, HES4, RPS6, MPI, UST, HSPD1, VPS35, IDH2, CRP, PI3, CD248, ANK1, NOS2, ALOX15, TXNDC9, CLPS, CTSD,
OR6B2, HLA-DMA, CLOCK, EEF1A1P6, NUMB, PBK, PER2, PIDD1, MARCKS, LARGE1, HCK, ID3, CD4, HES5, PYGB, LBP, PYGL, KCNAB2, WARS1, IL23A, PYGM, ALPG, ALPP, ALPL, VIL1,
EEF1A1, ITGAM, CTTN, EP300, CCL18, GPI, CD47, APOH, ADSL, MYLK, TOP3A, MDH2, MAF, IL1B, MDH1, CXCL2, F2, NDUFS7, CD80
